# BHLHA9 (basic helix-loop-helix family member a9)

Organism: Homo sapiens
Source: ChEA3, GTEx co-expression library
Content: the 300 genes whose expression follows the factor's most closely across GTEx samples

Co-expressed genes (300):
PRKAR1B, CCK, CABP1, LRFN2, FAM163B, OLFM1, SULT4A1, RAB6B, LINGO1, KCNC2, MPPED1, GABBR2, COL26A1, PNMA8B, HECW1, HAPLN4, CBLN2, KCNV1, ADGRA1, RIMS3, GAP43, GNG3, RAB3A, TAFA1, FAM81A,
TBR1, SYN1, ELAVL4, CLEC2L, YWHAH, SNCB, PHF24, TMEM132D, PACSIN1, ATCAY, EIF4E1B, C11orf87, DLGAP1-AS4, AGBL4, FAM120A2P, TAFA2, KCNS1, SYP, LINC01007, CREG2, PDXP, PTPRD-DT, MAP1A, KIF5A, KIF3C,
CAMK2A, LINC01234, C1orf216, SYT13, GDAP1L1, RGS4, GABRA3, MGAT5B, KIAA1549L, ENC1, TAGLN3, NPM2, DPF1, CHN1, RPH3A, SMIM10L2B, VSNL1, RTN3, SMIM43, LIMK1, DLGAP1, R3HDM1, CAMK2N1, CCDC184, MIR124-2HG,
SYNGR3, MLLT11, LRFN5, CALM3, OLFM3, RTP1, LINC00507, NRG3, STX1A, C2orf80, NELL1, SYN2, ZDHHC22, NRGN, PNMA3, SVOP, SYT1, BRSK1, FXYD7, CACNG3, CDK5R1, PNMA6A, SERPINI1, LRRTM4, TESPA1,
VSTM2A-OT1, LINC01476, LMO4, ATXN7L3, PTPRT, SEPTIN3, C2CD4C, CALHM1, SLC6A17, KCNIP4, ANKRD24, FAIM2, BEX5, SLC4A10, NANOS3, BRINP2, DPP10, CHRNB2, LINC02217, CEND1, FRMPD4, HSD11B1L, FBLL1, SCAMP5, PIN1,
MAPK10, SLC17A7, SOHLH1, MCHR2, NAPB, KCNAB2, ERC2, ZNF365, CNTNAP2, SYT3, GABRG2, FSD1, STOML1, FBXO41, MOAP1, INA, NELL2, NCALD, KCNH3, SLITRK1, SNPH, ELFN2, RIMKLA, VSTM2A, BMERB1,
VSTM5, GLRB, ADCY1, RNF208, LINC01361, TUBB2A, ACOT7, ATRNL1, NLK, GRIN2A, MAP2, DNM1, TTC9B, PABPC1L2B, GRIN1, KIF1A, TMEM59L, SHANK1, NSF, NRSN1, NRSN2, YWHAG, KCNS2, CDK5, NEFM,
IDS, GPRIN1, STMN3, CASKIN1, OR14I1, JPH3, GRM7, MCHR1, NAP1L2, FDX2, CACNG7, RUNDC3A, VAMP2, LINC02043, NALF1, CTXN2, SV2A, CNTNAP5, DLGAP2, RTN1, APBA1, KCNC4, NAP1L5, PNMA2, PGM2L1,
AMPH, ABHD8, UCHL1, WSB2, ADGRB2, KCTD16, CTNNA2, DAGLA, ATP6V1C1, MAP7D2, MAP2K4, HS3ST4, LINC01721, MAGEE1, FAM171A2, SEPTIN5, HCN1, AAK1, RORB, NYAP1, GRIA3, SV2B, KCNJ4, SGTB, PABPC1L2A,
GABRA1, VWC2L, PI4KA, LASP1NB, AK5, BTBD8, ATP1A3, SLITRK5, EPHX4, ARHGDIG, GPR45, STK32C, BRINP1, MYO5A, LINC02192, PLPPR5, IQSEC1, CSMD1, CDK5R2, CELF4, FREM3, HTR2A, ELAVL2, DBNDD1, MAP3K10,
DOC2A, SCN1A, PDZD4, DGKZ, ASIC2, HTR3B, LINC01122, GNB1, SERP2, APBA2, WDR7, CEP15, AGAP3, PGBD5, KRT222, SYNJ1, ASPNAT, NOS1AP, CAMK1G, UNC5A, GRIN3A, LRRC4C, ATL1, PAK1, RASL10A,
MORN4, ADGRB1, SYN3, LRRC4, SEZ6L, NCS1, KCNA2, REEP2, SCN3B, PANX2, ANKRD34C-AS1, MCF2L2, PCDH19, CDK14, HPCAL4, MAPT, CPLX1, B4GAT1, ITPKA, NEUROD6, EPHA5, KCNN1, PNMA8A, CA11, TOLLIP
